Transcription factor: ZNF787 (zinc finger protein 787)
Species: Homo sapiens
Database: ChEA3, Enrichr query co-occurrence library
Content: the 300 genes that most often appear with the factor in gene lists submitted for enrichment analysis

Co-occurring genes (296):
MRPS12, BHLHE40, NCOA3, HOOK2, MRPL41, GDF15, JUND, EPN1, PKN1, RNF126, NCLN, NR2F6, ZNF598, HSPB1, FSCN1, MBD3, NDUFS7, TOMM40, TSSC4, TRABD, HMGA1, DDR2, ITM2C, CCDC85B, TRMT61A,
LRIG1, MAP2K2, ASPSCR1, PLEC, PRKCSH, CEBPB, MELTF, PXDN, TRIM28, ATP5F1D, PUF60, CAPN15, NCOR2, KLF16, TRAF3, AURKB, POLRMT, FASN, H2AX, WDR74, WDR18, DNPEP, JUNB, SLC7A5, ZNF579,
JUN, TCF7L1, SMIM29, EFHD2, MRPS7, EHD1, LRFN4, UBE2S, EEF2, OGFR, LMNA, AURKAIP1, NOP53, SSBP4, DUS3L, RBM42, RNASEH1P1, NDUFB7, ARHGDIA, PDLIM7, POLR1B, DOHH, PTBP1, INF2, SF3A2,
SCAND1, PUS1, EIF4EBP1, CCDC124, TSPO, DDOST, EGR1, NR5A1, U2AF2, ALDOA, HMG20B, ATAD3A, ADRM1, RPS15, IRF2BP1, H1-10, ETF1, CSTB, SQSTM1, MYC, ABCB1, TBL3, TMEM259, ISG15, GAS2L1,
ABHD17A, CDT1, PRNP, PWWP2B, CSNK1G2, SH3GL1, SIVA1, GNPDA1, KHSRP, BOP1, FEM1C, ISOC2, PIM3, GUK1, PPDPF, TMEM160, XAB2, CDC42EP1, PGLS, SPATA2L, HPCAL1, MCRIP2, GATAD2A, RPS2, EPRS1,
SNRPB, PIGQ, MED16, YDJC, HHAT, UBE2M, POLR1G, PNKP, ZC3H3, BCL3, NFIC, SCRIB, TUBB4B, STK11, ECI1, ZNF358, EXOSC4, PTP4A3, FKBP8, STUB1, NEURL1, SLC75A1, SDF2L1, LONP1, NUBP2,
MAP1S, SBNO2, GNB2, HSPBP1, RPLP1, S100A9, CELSR1, TELO2, RPS9, MAZ, CKB, GPX1, ZNF593, REXO1, PPP1R14B, SPHK2, ZBTB7A, RPS19BP1, UBALD1, ZNF668, TIMM13, IER5L, HES4, ZNF444, TRIB3,
RPLP2, POLD1, GIPC1, MRPL13, CSK, DAPK3, MRPS34, ANTKMT, BRAT1, CLCN7, E4F1, ZFPM1, CCDC86, FAAP100, TRIM8, NOC4L, RHOB, RANGAP1, MAP7D1, PPP1R15A, RELB, RPL18, TSPAN4, TNFRSF12A, RPS5,
MRPL4, MIDN, ELOB, NME3, INTS1, RALY, MYH9, SIPA1, SRMS, ZNF428, RPL18A, POLR2E, MPG, NDUFS8, TUBB2A, BBC3, BLVRB, RUVBL2, MRPL12, RPL36, TEDC1, CTDSP2, AHNAK, CENPB, MLF2,
PIAS4, AXIN1, FTL, PDPK1, ID3, LRP3, CTU1, NOP16, RPUSD1, NIBAN2, FBXW5, GAPDH, COPE, MKNK2, GALK1, RAB40C, UNC93B1, PCBP1, MAP3K11, MARCKSL1, NOSIP, RAVER1, CEP131, MRPS26, PPP1R12C,
FBL, PSMB10, DDIT4, UPP1, TSR3, ZNF580, FANCA, RPS19, NR1H2, SLC25A22, IER2, DAZAP1, LSM7, GPS1, SLC33A2, BAD, FBXL15, AGPAT2, RHOG, VASP, MRTFA, RBCK1, PIN1, KEAP1, TIGD5,
YJU2, THOC6, RHOT2, NOTCH1, SLC16A3, CDKN1A, ADAP1, JOSD2, PRMT1, SCAF1, SPHK1, TNFAIP2, ARL2, SAC3D1, CCND3, ID1, RPL28, POLR2I, DBN1, UHRF1, ESRRA
